Organism: Saccharomyces cerevisiae
Source: YeastEnrichr library GO Biological Process 2018
Set type: genes annotated to a Gene Ontology biological process

Genes (13):
- RAI1 (decapping nuclease)
- DCP1 (Dcp1p)
- RAD3 (TFIIH/NER complex ATP-dependent 5'-3' DNA helicase subunit RAD3)
- RAD14 (DNA repair protein RAD14)
- RAD50 (MRX complex DNA-binding subunit)
- NUC1 (ribonuclease)
- NOT5 (CCR4-NOT core subunit NOT5)
- DCP2 (decapping enzyme complex catalytic subunit)
- SAE2 (ssDNA endodeoxyribonuclease SAE2)
- SSL2 (TFIIH/NER complex ATPase/helicase subunit SSL2)
- MOT2 (CCR4-NOT core ubiquitin-protein ligase subunit MOT2)
- CDC36 (CCR4-NOT core subunit CDC36)
- EDC3 (Edc3p)

Gene set: nucleic acid phosphodiester bond hydrolysis (GO:0090305)
